Organism: Homo sapiens
Source: Harmonizome dataset InterPro Predicted Protein Domain Annotations
Set type: protein domain
Association: protein-protein domain associations by sequence similarity to domain signatures
Measurement: association by computational motif search

Genes (11):
EPB42, F13A1, KY, NGLY1, TGM1, TGM2, TGM3, TGM4, TGM5, TGM6, TGM7

Gene list: Transglutaminase-like
Link: https://www.ebi.ac.uk/interpro/entry/IPR002931
